Organism: Caenorhabditis elegans
Source: Gene Ontology annotations
Aspect: molecular function
Evidence codes: IDA direct assay; IEA electronic annotation; IMP mutant phenotype

Genes annotated directly (1):
- air-2: enables, IDA PMID:14614817; IMP PMID:14614817; IEA

Further genes annotated to more specific terms (16):
- C04G2.10
- C06E4.5
- C26E6.1
- C55C3.8
- chk-1
- F59E12.15
- hasp-1
- hasp-2
- kin-33
- kin-34
- txt-2
- VY10G11R.1
- Y43D4A.6
- Y48B6A.10
- Y73B6A.1
- ZK177.2 (uncharacterized protein)

GO term: histone H3 kinase activity
Catalysis of the transfer of a phosphate group to a histone H3.
Identifier: GO:0140996
Parent terms: is a histone kinase activity
Child terms with annotated genes: histone H3T11 kinase activity (5); histone H3T3 kinase activity (11)
